Pathway: IL-4 signaling
Species: Homo sapiens
Database: INOH, ConsensusPathDB

Genes (8):
IL13RA1, IL2RG, IL4, IL4R, JAK1, JAK3, PTPN6, STAT6
